# mesangial proliferative glomerulonephritis

Organism: Mus musculus
Source: miEAA, MNDR mature

microRNAs (1):
- mmu-miR-378a-3p
